Organism: Homo sapiens
Source: miEAA, miRPathDB GO Biological process mature

microRNAs (1):
hsa-miR-196b-5p

microRNA set: regulation of response to food
